Organism: Homo sapiens
Source: Probes & Drugs

Targets (5):
- ADRA1A (adrenoceptor alpha 1A): cellular pActivity 8.4
- DRD2 (dopamine receptor D2): cellular pActivity 7.57
- HTR1A (5-hydroxytryptamine receptor 1A): biochemical pActivity 8.26
- HTR2A (5-hydroxytryptamine receptor 2A): cellular pActivity 9.35
- KCNH2 (potassium voltage-gated channel subfamily H member 2): cellular pActivity 6.71

Compound: PD092204
